Organism: Mus musculus
Source: Rat Genome Database disease ontology annotations
Evidence codes: IAGP association of genotype and phenotype; ISO sequence orthology

Genes annotated directly (1):
- Slc6a5 (solute carrier family 6 (neurotransmitter transporter, glycine), member 5): IAGP from MouseDO; ISO from OMIM; ISO from ClinVar PMID:14622583

Disease: hyperekplexia 3
A hyperekplexia that has material basis in homozygous or compound heterozygous mutation in the SLC6A5 gene on chromosome 11p15.
Identifier: DOID:0060698
Synonyms: HKPX3; SLC6A5-related condition
Parent terms: is a autosomal dominant disease; is a autosomal recessive disease; is a hyperekplexia
